Disease: Drug-induced depressive state
Species: Homo sapiens
Database: DisGeNET, curated associations
UMLS: C0338715
Class: Mental or Behavioral Dysfunction

Associated genes (12):
- AQP4 (aquaporin 4): score 0.30; PSYGENET; 2 papers
- BDNF (brain derived neurotrophic factor): score 0.30; PSYGENET; 3 papers
- CBS (cystathionine beta-synthase): score 0.30; PSYGENET; 1 papers
- MAPK14 (mitogen-activated protein kinase 14): score 0.30; PSYGENET; 1 papers
- HCRT (hypocretin neuropeptide precursor): score 0.30; PSYGENET; 1 papers
- IFNAR1 (interferon alpha and beta receptor subunit 1): score 0.30; PSYGENET; 1 papers
- IFNG (interferon gamma): score 0.30; PSYGENET; 1 papers
- IL6 (interleukin 6): score 0.30; PSYGENET; 1 papers
- OAS2 (2'-5'-oligoadenylate synthetase 2): score 0.30; PSYGENET; 1 papers
- PLA2G1B (phospholipase A2 group IB): score 0.30; PSYGENET; 1 papers
- SLC6A4 (solute carrier family 6 member 4): score 0.30; PSYGENET; 2 papers
- GAL (galanin and GMAP prepropeptide): score 0.30; PSYGENET; 1 papers
